# leaf procambium, leaf (part 1 of 3)

Organism: Oryza sativa
Source: Plant Cell Marker DataBase
Tissue: leaf

Markers, scrna-seq evidence (3913):
LOC_Os09g17146, LOC_Os02g02750, LOC_Os02g04040, LOC_Os11g01380, LOC_Os07g11110, LOC_Os10g02270, LOC_Os08g43620, LOC_Os02g45930, LOC_Os04g49360, LOC_Os03g22370, LOC_Os05g48160, LOC_Os01g07960, LOC_Os10g17280, LOC_Os09g11460, LOC_Os08g45220, LOC_Os05g04000, LOC_Os03g50580, LOC_Os02g40260, LOC_Os07g30970, LOC_Os04g56630, LOC_Os01g04380, LOC_Os12g35580, LOC_Os03g12020, LOC_Os04g43800, LOC_Os09g04790,
LOC_Os01g59910, LOC_Os06g17070, LOC_Os02g52540, LOC_Os06g41600, LOC_Os06g48860, LOC_Os05g40950, LOC_Os02g57670, LOC_Os07g04180, LOC_Os04g45370, LOC_Os08g05490, LOC_Os09g12600, LOC_Os03g10340, LOC_Os03g12670, LOC_Os08g25010, LOC_Os07g29640, LOC_Os11g34860, LOC_Os07g41070, LOC_Os09g01000, LOC_Os12g39090, LOC_Os07g16040, LOC_Os09g02400, LOC_Os04g42670, LOC_Os01g47262, LOC_Os01g18120, LOC_Os10g31420,
LOC_Os05g06770, LOC_Os06g49430, LOC_Os10g38489, LOC_Os12g07050, LOC_Os03g13490, LOC_Os12g31850, LOC_Os06g03660, LOC_Os09g36040, LOC_Os12g11420, LOC_Os03g46740, LOC_Os11g43620, LOC_Os09g32080, LOC_Os05g48590, LOC_Os01g62670, LOC_Os10g40570, LOC_Os01g60260, LOC_Os03g40920, LOC_Os04g48390, LOC_Os05g01140, LOC_Os03g52840, LOC_Os07g12510, LOC_Os06g33880, LOC_Os04g57520, LOC_Os03g21460, LOC_Os01g50440,
LOC_Os06g04620, LOC_Os07g41710, LOC_Os06g06160, LOC_Os12g07030, LOC_Os02g45760, LOC_Os04g52670, LOC_Os02g10070, LOC_Os03g60090, LOC_Os03g50340, LOC_Os05g33570, LOC_Os07g03070, LOC_Os03g18910, LOC_Os05g22724, LOC_Os06g20820, LOC_Os03g31570, LOC_Os05g01310, LOC_Os04g56160, LOC_Os06g48330, LOC_Os06g13030, LOC_Os07g05620, LOC_Os07g09150, LOC_Os05g03550, LOC_Os03g43590, LOC_Os01g05900, LOC_Os07g03810,
LOC_Os01g04620, LOC_Os06g14510, LOC_Os01g55240, LOC_Os02g37480, LOC_Os03g19220, LOC_Os02g42374, LOC_Os09g19734, LOC_Os01g73570, LOC_Os12g03060, LOC_Os09g12570, LOC_Os02g46830, LOC_Os04g47220, LOC_Os01g03890, LOC_Os08g16050, LOC_Os04g01500, LOC_Os07g36410, LOC_Os10g23050, LOC_Os01g06510, LOC_Os07g31300, LOC_Os08g42580, LOC_Os10g30080, LOC_Os07g03820, LOC_Os07g08760, LOC_Os02g54160, LOC_Os01g42770,
LOC_Os07g02940, LOC_Os10g21670, LOC_Os12g26880, LOC_Os07g12340, LOC_Os05g44600, LOC_Os12g34874, LOC_Os11g39130, LOC_Os01g13950, LOC_Os02g11760, LOC_Os07g38840, LOC_Os03g14450, LOC_Os03g58070, LOC_Os07g46710, LOC_Os03g60370, LOC_Os05g45350, LOC_Os07g36544, LOC_Os02g10700, LOC_Os08g28860, LOC_Os03g45619, LOC_Os04g41500, LOC_Os01g61500, LOC_Os11g32500, LOC_Os08g08840, LOC_Os05g02070, LOC_Os03g04050,
LOC_Os03g45920, LOC_Os12g42230, LOC_Os03g15110, LOC_Os11g28470, LOC_Os01g01660, LOC_Os01g42010, LOC_Os03g49510, LOC_Os01g14670, LOC_Os04g57690, LOC_Os06g11490, LOC_Os02g52280, LOC_Os02g04230, LOC_Os03g18740, LOC_Os04g55960, LOC_Os02g37830, LOC_Os01g39330, LOC_Os08g03350, LOC_Os01g36070, LOC_Os01g40310, LOC_Os01g52130, LOC_Os01g57968, LOC_Os02g49980, LOC_Os02g52180, LOC_Os04g53210, LOC_Os12g37860,
LOC_Os07g29794, LOC_Os11g43320, LOC_Os05g35800, LOC_Os02g48870, LOC_Os05g31140, LOC_Os01g71010, LOC_Os11g47610, LOC_Os11g05170, LOC_Os12g39400, LOC_Os12g39220, LOC_Os04g51160, LOC_Os02g03330, LOC_Os05g04380, LOC_Os04g39540, LOC_Os02g25060, LOC_Os03g24160, LOC_Os04g44830, LOC_Os10g35380, LOC_Os01g64450, LOC_Os08g27010, LOC_Os05g15770, LOC_Os07g29750, LOC_Os05g02750, LOC_Os02g47600, LOC_Os02g51030,
LOC_Os05g08970, LOC_Os05g35340, LOC_Os09g32810, LOC_Os07g41590, LOC_Os03g25960, LOC_Os11g40070, LOC_Os01g53160, LOC_Os04g52361, LOC_Os12g09640, LOC_Os09g15480, LOC_Os09g15330, LOC_Os01g16310, LOC_Os02g35940, LOC_Os03g16140, LOC_Os02g54080, LOC_Os11g38959, LOC_Os01g66980, LOC_Os05g33050, LOC_Os03g63140, LOC_Os09g26420, LOC_Os06g15390, LOC_Os03g53980, LOC_Os02g54060, LOC_Os04g37700, LOC_Os01g43480,
LOC_Os01g65690, LOC_Os09g19952, LOC_Os03g19380, LOC_Os07g07470, LOC_Os07g39220, LOC_Os10g19910, LOC_Os06g40720, LOC_Os03g50050, LOC_Os03g08440, LOC_Os01g45640, LOC_Os05g30810, LOC_Os08g01370, LOC_Os08g01120, LOC_Os09g25720, LOC_Os08g34150, LOC_Os07g05870, LOC_Os09g04050, LOC_Os01g62880, LOC_Os07g05400, LOC_Os12g41810, LOC_Os08g03370, LOC_Os01g64650, LOC_Os03g09020, LOC_Os11g42989, LOC_Os01g51170,
LOC_Os04g52260, LOC_Os03g15870, LOC_Os01g06490, LOC_Os04g31900, LOC_Os02g25580, LOC_Os05g36110, LOC_Os04g33830, LOC_Os03g50355, LOC_Os03g32499, LOC_Os03g04710, LOC_Os06g48350, LOC_Os07g46380, LOC_Os06g50350, LOC_Os03g04750, LOC_Os03g07290, LOC_Os01g54600, LOC_Os02g56310, LOC_Os08g10300, LOC_Os02g36520, LOC_Os02g47650, LOC_Os02g09940, LOC_Os05g40980, LOC_Os05g05680, LOC_Os05g33550, LOC_Os01g61814,
LOC_Os01g16650, LOC_Os01g62790, LOC_Os04g56309, LOC_Os03g47960, LOC_Os02g57170, LOC_Os10g42940, LOC_Os10g37190, LOC_Os05g03540, LOC_Os07g42740, LOC_Os03g56380, LOC_Os02g02480, LOC_Os06g43850, LOC_Os02g30810, LOC_Os09g36800, LOC_Os07g46510, LOC_Os09g31478, LOC_Os10g36350, LOC_Os12g44380, LOC_Os10g28080, LOC_Os07g22680, LOC_Os08g04370, LOC_Os08g44280, LOC_Os09g27260, LOC_Os04g21600, LOC_Os02g03890,
LOC_Os02g10510, LOC_Os03g18150, LOC_Os01g14850, LOC_Os07g44070, LOC_Os03g06390, LOC_Os12g10580, LOC_Os02g16809, LOC_Os06g04240, LOC_Os01g51410, LOC_Os07g02460, LOC_Os04g56590, LOC_Os02g07040, LOC_Os09g36450, LOC_Os06g44370, LOC_Os11g05810, LOC_Os11g46300, LOC_Os02g15750, LOC_Os03g60920, LOC_Os12g34054, LOC_Os03g15930, LOC_Os01g08660, LOC_Os07g34620, LOC_Os03g38520, LOC_Os04g27060, LOC_Os04g51660,
LOC_Os02g52450, LOC_Os02g07980, LOC_Os06g35160, LOC_Os02g20560, LOC_Os06g50420, LOC_Os01g57730, LOC_Os08g16010, LOC_Os01g53920, LOC_Os01g55510, LOC_Os10g06130, LOC_Os08g19210, LOC_Os06g30460, LOC_Os07g35410, LOC_Os07g05830, LOC_Os12g03810, LOC_Os07g46860, LOC_Os03g18790, LOC_Os01g64120, LOC_Os11g02300, LOC_Os01g55799, LOC_Os02g42310, LOC_Os04g38900, LOC_Os08g28840, LOC_Os02g46500, LOC_Os03g44740,
LOC_Os01g44210, LOC_Os03g03890, LOC_Os02g51790, LOC_Os07g38170, LOC_Os02g26794, LOC_Os11g37960, LOC_Os02g49230, LOC_Os03g25790, LOC_Os01g40710, LOC_Os08g37874, LOC_Os05g04630, LOC_Os01g47460, LOC_Os03g04070, LOC_Os03g16230, LOC_Os05g34730, LOC_Os08g28230, LOC_Os11g40140, LOC_Os10g38090, LOC_Os01g22510, LOC_Os10g39220, LOC_Os10g25290, LOC_Os03g38359, LOC_Os07g30820, LOC_Os10g21310, LOC_Os01g60040,
LOC_Os09g26960, LOC_Os07g42250, LOC_Os12g39310, LOC_Os04g16820, LOC_Os01g37960, LOC_Os01g56450, LOC_Os10g30850, LOC_Os10g21314, LOC_Os08g29730, LOC_Os07g44250, LOC_Os03g19890, LOC_Os12g18560, LOC_Os03g55820, LOC_Os05g02200, LOC_Os04g39380, LOC_Os07g35340, LOC_Os01g46400, LOC_Os03g22380, LOC_Os04g52684, LOC_Os01g07200, LOC_Os09g04339, LOC_Os01g15830, LOC_Os03g61930, LOC_Os03g29680, LOC_Os05g01994,
LOC_Os03g06410, LOC_Os04g37490, LOC_Os01g17170, LOC_Os10g25570, LOC_Os01g64100, LOC_Os09g37020, LOC_Os02g10310, LOC_Os10g25200, LOC_Os05g46460, LOC_Os03g32220, LOC_Os08g02400, LOC_Os08g31410, LOC_Os04g50950, LOC_Os01g04350, LOC_Os09g32520, LOC_Os01g39860, LOC_Os03g01900, LOC_Os04g55850, LOC_Os01g46610, LOC_Os05g11560, LOC_Os01g72520, LOC_Os03g19840, LOC_Os12g43630, LOC_Os03g15910, LOC_Os01g09990,
LOC_Os10g37420, LOC_Os10g32500, LOC_Os03g08310, LOC_Os02g07170, LOC_Os11g12420, LOC_Os07g41600, LOC_Os02g55600, LOC_Os12g02200, LOC_Os09g04160, LOC_Os09g15770, LOC_Os01g48960, LOC_Os01g19800, LOC_Os08g38780, LOC_Os01g50700, LOC_Os06g03520, LOC_Os01g74190, LOC_Os02g22650, LOC_Os01g58870, LOC_Os03g03770, LOC_Os10g37660, LOC_Os06g48770, LOC_Os02g30210, LOC_Os03g10200, LOC_Os02g45480, LOC_Os02g12560,
LOC_Os11g06890, LOC_Os07g27870, LOC_Os01g66200, LOC_Os02g57040, LOC_Os01g71624, LOC_Os09g29170, LOC_Os02g04369, LOC_Os06g20960, LOC_Os05g28280, LOC_Os01g71230, LOC_Os01g15610, LOC_Os06g51420, LOC_Os01g73200, LOC_Os09g34340, LOC_Os12g40340, LOC_Os02g38230, LOC_Os02g37490, LOC_Os01g07390, LOC_Os01g02150, LOC_Os04g37880, LOC_Os05g05740, LOC_Os11g34450, LOC_Os01g65900, LOC_Os05g04520, LOC_Os01g03914,
LOC_Os02g44990, LOC_Os01g64110, LOC_Os02g30460, LOC_Os10g21236, LOC_Os10g43040, LOC_Os02g32610, LOC_Os02g54980, LOC_Os08g44290, LOC_Os01g09030, LOC_Os05g38140, LOC_Os03g10080, LOC_Os12g38610, LOC_Os02g15020, LOC_Os07g23640, LOC_Os03g12110, LOC_Os04g10240, LOC_Os02g57150, LOC_Os04g57390, LOC_Os05g27730, LOC_Os11g01740, LOC_Os10g39420, LOC_Os08g42420, LOC_Os12g13320, LOC_Os02g05660, LOC_Os02g51470,
LOC_Os01g16146, LOC_Os01g56220, LOC_Os03g54100, LOC_Os03g19270, LOC_Os02g01810, LOC_Os09g07350, LOC_Os02g51500, LOC_Os02g56680, LOC_Os11g31900, LOC_Os06g05420, LOC_Os12g06780, LOC_Os01g73990, LOC_Os09g24690, LOC_Os03g45280, LOC_Os09g36200, LOC_Os01g07360, LOC_Os04g11820, LOC_Os05g38370, LOC_Os02g08380, LOC_Os04g38885, LOC_Os10g07450, LOC_Os08g38440, LOC_Os01g61410, LOC_Os06g06980, LOC_Os08g38960,
LOC_Os01g48830, LOC_Os02g41580, LOC_Os05g45100, LOC_Os01g54730, LOC_Os03g03660, LOC_Os10g05130, LOC_Os01g55110, LOC_Os10g19970, LOC_Os01g51890, LOC_Os04g51690, LOC_Os02g16540, LOC_Os06g27560, LOC_Os05g45430, LOC_Os01g15270, LOC_Os08g05890, LOC_Os06g11740, LOC_Os09g37330, LOC_Os07g49480, LOC_Os06g38115, LOC_Os03g21380, LOC_Os01g53000, LOC_Os03g21540, LOC_Os06g14370, LOC_Os05g45030, LOC_Os07g48570,
LOC_Os12g24020, LOC_Os11g01600, LOC_Os12g34010, LOC_Os04g02510, LOC_Os12g44000, LOC_Os07g09970, LOC_Os03g61990, LOC_Os03g43650, LOC_Os08g06010, LOC_Os02g28170, LOC_Os08g34070, LOC_Os08g45180, LOC_Os05g08730, LOC_Os01g50760, LOC_Os07g05880, LOC_Os01g61440, LOC_Os07g22494, LOC_Os03g21370, LOC_Os04g31924, LOC_Os03g08500, LOC_Os02g20930, LOC_Os08g33920, LOC_Os02g05744, LOC_Os01g59680, LOC_Os06g43700,
LOC_Os03g41060, LOC_Os06g06250, LOC_Os05g02010, LOC_Os03g22950, LOC_Os09g38070, LOC_Os06g06350, LOC_Os10g39700, LOC_Os05g09400, LOC_Os04g53998, LOC_Os12g19470, LOC_Os11g40510, LOC_Os07g34280, LOC_Os07g15959, LOC_Os11g02080, LOC_Os03g14730, LOC_Os01g22500, LOC_Os10g28350, LOC_Os08g36910, LOC_Os03g13730, LOC_Os09g30340, LOC_Os07g45320, LOC_Os05g02990, LOC_Os10g17260, LOC_Os08g05510, LOC_Os02g42740,
LOC_Os12g40570, LOC_Os01g36790, LOC_Os01g12000, LOC_Os05g28300, LOC_Os10g41420, LOC_Os01g06290, LOC_Os06g34120, LOC_Os09g12710, LOC_Os03g13740, LOC_Os05g33960, LOC_Os11g02379, LOC_Os09g31454, LOC_Os06g29804, LOC_Os03g60600, LOC_Os01g67950, LOC_Os01g53420, LOC_Os01g59740, LOC_Os03g55776, LOC_Os01g60190, LOC_Os01g27210, LOC_Os05g42040, LOC_Os04g45570, LOC_Os01g55030, LOC_Os08g10450, LOC_Os01g38510,
LOC_Os01g60860, LOC_Os08g27720, LOC_Os01g49900, LOC_Os03g63930, LOC_Os01g02350, LOC_Os04g58120, LOC_Os07g42260, LOC_Os12g37710, LOC_Os07g47110, LOC_Os03g52860, LOC_Os03g13050, LOC_Os12g02240, LOC_Os03g03360, LOC_Os03g04030, LOC_Os01g58049, LOC_Os06g47970, LOC_Os07g37740, LOC_Os04g44600, LOC_Os09g29690, LOC_Os03g10050, LOC_Os01g50810, LOC_Os01g63050, LOC_Os03g18420, LOC_Os10g32730, LOC_Os11g07040,
LOC_Os01g54960, LOC_Os02g42320, LOC_Os09g25314, LOC_Os10g42610, LOC_Os01g60440, LOC_Os05g46450, LOC_Os01g02020, LOC_Os11g08210, LOC_Os07g43940, LOC_Os12g07310, LOC_Os02g39920, LOC_Os09g34280, LOC_Os06g36560, LOC_Os12g08564, LOC_Os10g25830, LOC_Os08g25734, LOC_Os06g38120, LOC_Os04g54800, LOC_Os03g45390, LOC_Os01g17010, LOC_Os10g18340, LOC_Os07g40290, LOC_Os03g61340, LOC_Os05g44130, LOC_Os01g60270,
LOC_Os07g39210, LOC_Os01g57240, LOC_Os03g31490, LOC_Os01g32460, LOC_Os08g06070, LOC_Os01g69920, LOC_Os08g15322, LOC_Os03g58750, LOC_Os03g58150, LOC_Os05g44300, LOC_Os03g18030, LOC_Os03g60260, LOC_Os11g16924, LOC_Os06g34650, LOC_Os12g07650, LOC_Os04g52100, LOC_Os03g57420, LOC_Os02g45120, LOC_Os06g03690, LOC_Os06g04500, LOC_Os01g17150, LOC_Os07g36210, LOC_Os03g18160, LOC_Os11g07100, LOC_Os01g31360,
LOC_Os11g39254, LOC_Os04g42430, LOC_Os07g02100, LOC_Os02g15640, LOC_Os04g53720, LOC_Os08g33640, LOC_Os08g19670, LOC_Os05g49140, LOC_Os07g36560, LOC_Os02g41510, LOC_Os03g23950, LOC_Os01g52290, LOC_Os04g45900, LOC_Os06g05440, LOC_Os03g19870, LOC_Os01g32800, LOC_Os02g47010, LOC_Os01g01302, LOC_Os03g03790, LOC_Os02g37300, LOC_Os01g54370, LOC_Os01g03144, LOC_Os09g30438, LOC_Os10g32970, LOC_Os03g53950,
LOC_Os03g63420, LOC_Os05g07670, LOC_Os07g44180, LOC_Os01g58020, LOC_Os12g40260, LOC_Os11g05562, LOC_Os09g36830, LOC_Os03g62640, LOC_Os04g35170, LOC_Os05g46760, LOC_Os10g33170, LOC_Os09g36520, LOC_Os02g07240, LOC_Os04g46130, LOC_Os04g56640, LOC_Os08g18044, LOC_Os10g23100, LOC_Os01g55340, LOC_Os03g55330, LOC_Os06g15400, LOC_Os01g14070, LOC_Os12g09280, LOC_Os02g34510, LOC_Os05g34760, LOC_Os01g07970,
LOC_Os09g20660, LOC_Os01g62130, LOC_Os01g37750, LOC_Os03g42840, LOC_Os01g12464, LOC_Os09g27960, LOC_Os11g34940, LOC_Os05g09490, LOC_Os03g48480, LOC_Os01g05130, LOC_Os02g57540, LOC_Os07g05950, LOC_Os02g42990, LOC_Os02g04460, LOC_Os03g10510, LOC_Os03g53150, LOC_Os02g03280, LOC_Os08g25720, LOC_Os01g49710, LOC_Os03g02590, LOC_Os05g39070, LOC_Os04g42620, LOC_Os01g68300, LOC_Os05g27780, LOC_Os10g05970,
LOC_Os06g45890, LOC_Os03g13760, LOC_Os09g25070, LOC_Os11g16410, LOC_Os04g31010, LOC_Os03g09210, LOC_Os12g33300, LOC_Os11g02389, LOC_Os03g26630, LOC_Os05g06399, LOC_Os07g18990, LOC_Os03g08834, LOC_Os02g39830, LOC_Os03g06930, LOC_Os12g37650, LOC_Os04g48380, LOC_Os04g36670, LOC_Os01g48040, LOC_Os10g40360, LOC_Os06g13180, LOC_Os10g34180, LOC_Os07g28440, LOC_Os01g71300, LOC_Os01g60600, LOC_Os05g03820,
LOC_Os01g72360, LOC_Os08g01310, LOC_Os09g15820, LOC_Os04g39360, LOC_Os04g53760, LOC_Os11g28600, LOC_Os01g26120, LOC_Os05g36280, LOC_Os02g50174, LOC_Os05g08420, LOC_Os08g33810, LOC_Os07g33240, LOC_Os05g08960, LOC_Os01g48750, LOC_Os05g37830, LOC_Os01g31690, LOC_Os03g13180, LOC_Os04g32580, LOC_Os03g51930, LOC_Os01g42470, LOC_Os02g37470, LOC_Os09g37080, LOC_Os09g32090, LOC_Os02g50940, LOC_Os01g45200,
LOC_Os08g32120, LOC_Os10g23820, LOC_Os04g44870, LOC_Os03g20949, LOC_Os03g02400, LOC_Os10g25420, LOC_Os09g10750, LOC_Os02g32590, LOC_Os12g02040, LOC_Os01g57770, LOC_Os03g55420, LOC_Os06g46799, LOC_Os09g27070, LOC_Os12g32280, LOC_Os02g45870, LOC_Os11g27540, LOC_Os01g74300, LOC_Os07g38540, LOC_Os03g05980, LOC_Os03g10700, LOC_Os01g24030, LOC_Os08g44210, LOC_Os03g45170, LOC_Os03g02874, LOC_Os07g35300,
LOC_Os04g33440, LOC_Os03g11300, LOC_Os01g62290, LOC_Os06g04790, LOC_Os10g42250, LOC_Os02g45540, LOC_Os12g35640, LOC_Os04g52630, LOC_Os02g13650, LOC_Os02g52770, LOC_Os05g23393, LOC_Os02g55060, LOC_Os03g49250, LOC_Os02g31080, LOC_Os01g04360, LOC_Os01g53079, LOC_Os08g20680, LOC_Os05g36910, LOC_Os09g17620, LOC_Os06g11170, LOC_Os11g19290, LOC_Os01g65880, LOC_Os01g09220, LOC_Os04g43060, LOC_Os05g03590,
LOC_Os07g22510, LOC_Os06g22960, LOC_Os03g10870, LOC_Os12g08760, LOC_Os02g37320, LOC_Os08g33540, LOC_Os01g13420, LOC_Os09g13610, LOC_Os12g36870, LOC_Os04g55080, LOC_Os02g56250, LOC_Os11g31540, LOC_Os09g32620, LOC_Os11g30760, LOC_Os07g13834, LOC_Os06g38960, LOC_Os08g06344, LOC_Os01g67220, LOC_Os03g48540, LOC_Os04g06590, LOC_Os10g41020, LOC_Os01g73234, LOC_Os08g02080, LOC_Os01g14690, LOC_Os07g35350,
LOC_Os05g08830, LOC_Os05g07860, LOC_Os07g43360, LOC_Os06g07200, LOC_Os08g43470, LOC_Os03g47530, LOC_Os06g12170, LOC_Os04g13210, LOC_Os04g56760, LOC_Os03g05910, LOC_Os06g39875, LOC_Os10g32400, LOC_Os07g37110, LOC_Os04g36600, LOC_Os02g35860, LOC_Os03g25330, LOC_Os10g28610, LOC_Os08g16810, LOC_Os09g10940, LOC_Os07g32230, LOC_Os01g58022, LOC_Os01g61160, LOC_Os06g12560, LOC_Os01g60640, LOC_Os01g59690,
LOC_Os04g44590, LOC_Os03g59320, LOC_Os04g40180, LOC_Os05g06310, LOC_Os03g63999, LOC_Os01g33020, LOC_Os05g51670, LOC_Os10g36200, LOC_Os02g49440, LOC_Os08g37630, LOC_Os12g38920, LOC_Os05g25850, LOC_Os04g28390, LOC_Os04g52450, LOC_Os06g39390, LOC_Os01g54400, LOC_Os04g32550, LOC_Os09g34850, LOC_Os07g44610, LOC_Os03g17490, LOC_Os10g35460, LOC_Os01g34700, LOC_Os01g62060, LOC_Os08g29780, LOC_Os03g18530,
LOC_Os04g35890, LOC_Os10g13914, LOC_Os05g38000, LOC_Os07g44710, LOC_Os03g03150, LOC_Os10g40480, LOC_Os08g25080, LOC_Os01g08670, LOC_Os03g64060, LOC_Os11g03910, LOC_Os02g34840, LOC_Os03g20730, LOC_Os06g09910, LOC_Os05g19970, LOC_Os05g27790, LOC_Os11g11890, LOC_Os08g40200, LOC_Os11g23790, LOC_Os02g36870, LOC_Os04g16830, LOC_Os03g05690, LOC_Os03g57640, LOC_Os02g52420, LOC_Os05g25920, LOC_Os05g41550,
LOC_Os07g27810, LOC_Os01g41610, LOC_Os10g27220, LOC_Os12g36610, LOC_Os02g41590, LOC_Os02g05930, LOC_Os02g40860, LOC_Os08g30554, LOC_Os06g18000, LOC_Os08g37790, LOC_Os02g28220, LOC_Os12g17310, LOC_Os08g31560, LOC_Os05g50570, LOC_Os09g31970, LOC_Os11g41600, LOC_Os04g40950, LOC_Os12g36640, LOC_Os12g23200, LOC_Os09g37180, LOC_Os08g38900, LOC_Os04g02050, LOC_Os02g52670, LOC_Os10g42540, LOC_Os08g01900,
LOC_Os07g28400, LOC_Os01g01307, LOC_Os12g14220, LOC_Os08g01760, LOC_Os01g49940, LOC_Os05g32320, LOC_Os03g15560, LOC_Os06g21330, LOC_Os05g08554, LOC_Os01g10950, LOC_Os04g34100, LOC_Os04g51830, LOC_Os05g48930, LOC_Os10g32550, LOC_Os04g33110, LOC_Os02g02860, LOC_Os03g10640, LOC_Os01g70960, LOC_Os10g38206, LOC_Os02g02590, LOC_Os05g48010, LOC_Os03g56190, LOC_Os10g35810, LOC_Os08g12820, LOC_Os02g21040,
LOC_Os03g59360, LOC_Os08g02120, LOC_Os07g49330, LOC_Os02g11859, LOC_Os05g08900, LOC_Os08g04390, LOC_Os07g36080, LOC_Os11g38520, LOC_Os08g01390, LOC_Os09g32510, LOC_Os06g44620, LOC_Os07g08970, LOC_Os12g40180, LOC_Os01g37480, LOC_Os02g45250, LOC_Os04g57330, LOC_Os09g36120, LOC_Os05g38660, LOC_Os05g32220, LOC_Os08g39490, LOC_Os01g05830, LOC_Os03g52020, LOC_Os02g34884, LOC_Os06g49770, LOC_Os04g16450,
LOC_Os08g40620, LOC_Os02g16490, LOC_Os12g28550, LOC_Os04g44910, LOC_Os08g01910, LOC_Os05g38170, LOC_Os06g04900, LOC_Os01g50450, LOC_Os02g41820, LOC_Os05g02890, LOC_Os09g07460, LOC_Os04g51172, LOC_Os07g22504, LOC_Os08g02490, LOC_Os06g05650, LOC_Os08g36630, LOC_Os09g03620, LOC_Os07g47100, LOC_Os03g45960, LOC_Os04g55240, LOC_Os04g34370, LOC_Os07g18750, LOC_Os12g06870, LOC_Os02g08364, LOC_Os06g04460,
LOC_Os04g12720, LOC_Os09g02700, LOC_Os01g66520, LOC_Os08g04240, LOC_Os08g39730, LOC_Os10g39450, LOC_Os06g12580, LOC_Os06g48570, LOC_Os04g45940, LOC_Os06g40120, LOC_Os08g29570, LOC_Os12g36840, LOC_Os03g03164, LOC_Os09g04730, LOC_Os08g13430, LOC_Os08g44590, LOC_Os12g10880, LOC_Os05g03630, LOC_Os02g09050, LOC_Os10g37350, LOC_Os10g41360, LOC_Os08g04230, LOC_Os01g71090, LOC_Os12g35610, LOC_Os05g51000,
LOC_Os08g02700, LOC_Os07g42640, LOC_Os05g46430, LOC_Os06g45090, LOC_Os07g28644, LOC_Os12g12260, LOC_Os01g53810, LOC_Os08g40610, LOC_Os01g59130, LOC_Os01g69870, LOC_Os06g43860, LOC_Os05g42190, LOC_Os04g16680, LOC_Os11g47510, LOC_Os02g51710, LOC_Os03g13210, LOC_Os03g63380, LOC_Os07g39720, LOC_Os06g42720, LOC_Os05g38730, LOC_Os11g38160, LOC_Os08g03400, LOC_Os12g36110, LOC_Os02g16620, LOC_Os03g52340,
LOC_Os06g10050, LOC_Os12g44020, LOC_Os01g72430, LOC_Os06g47544, LOC_Os09g02814, LOC_Os02g57480, LOC_Os12g15470, LOC_Os03g21664, LOC_Os01g65670, LOC_Os12g40115, LOC_Os06g30950, LOC_Os01g41220, LOC_Os03g14570, LOC_Os05g39050, LOC_Os02g41954, LOC_Os03g21620, LOC_Os10g38160, LOC_Os03g10210, LOC_Os03g12230, LOC_Os05g39310, LOC_Os12g10720, LOC_Os10g41230, LOC_Os01g65090, LOC_Os02g13100, LOC_Os02g18410,
LOC_Os01g09770, LOC_Os03g01300, LOC_Os06g39260, LOC_Os05g02410, LOC_Os03g19960, LOC_Os09g39180, LOC_Os08g06430, LOC_Os10g03850, LOC_Os05g09020, LOC_Os03g07170, LOC_Os08g01670, LOC_Os02g50730, LOC_Os03g60100, LOC_Os05g22970, LOC_Os10g30600, LOC_Os01g64960, LOC_Os01g40870, LOC_Os08g42400, LOC_Os07g47670, LOC_Os05g03150, LOC_Os06g06460, LOC_Os02g03110, LOC_Os12g33120, LOC_Os06g50950, LOC_Os09g33780,
LOC_Os07g37850, LOC_Os09g28440, LOC_Os09g33950, LOC_Os01g58580, LOC_Os04g41340, LOC_Os05g32630, LOC_Os08g33210, LOC_Os02g34810, LOC_Os03g62750, LOC_Os01g55830, LOC_Os08g40500, LOC_Os06g13680, LOC_Os11g37730, LOC_Os03g07570, LOC_Os11g16310, LOC_Os11g06440, LOC_Os11g13570, LOC_Os05g34770, LOC_Os03g28160, LOC_Os03g12238, LOC_Os02g35144, LOC_Os11g38990, LOC_Os08g43210, LOC_Os06g25010, LOC_Os06g13830,
LOC_Os11g28990, LOC_Os04g51300, LOC_Os02g16680, LOC_Os03g61360, LOC_Os11g30430, LOC_Os02g10290, LOC_Os01g25484, LOC_Os02g44820, LOC_Os12g27930, LOC_Os07g06750, LOC_Os03g08080, LOC_Os08g08110, LOC_Os01g61580, LOC_Os08g10480, LOC_Os01g19840, LOC_Os11g24070, LOC_Os02g01340, LOC_Os01g56420, LOC_Os01g71310, LOC_Os03g17180, LOC_Os04g35520, LOC_Os08g37670, LOC_Os03g16220, LOC_Os03g21640, LOC_Os07g47360,
LOC_Os04g51270, LOC_Os07g49114, LOC_Os06g21590, LOC_Os04g37790, LOC_Os02g50130, LOC_Os08g02050, LOC_Os07g40250, LOC_Os01g56310, LOC_Os07g28820, LOC_Os03g64320, LOC_Os08g02540, LOC_Os01g47570, LOC_Os05g43850, LOC_Os01g73450, LOC_Os06g10020, LOC_Os07g47660, LOC_Os06g50000, LOC_Os10g37720, LOC_Os03g12350, LOC_Os01g70170, LOC_Os05g34220, LOC_Os08g42290, LOC_Os02g43900, LOC_Os02g54780, LOC_Os04g45650,
LOC_Os01g46070, LOC_Os03g13300, LOC_Os01g66590, LOC_Os06g21470, LOC_Os02g10390, LOC_Os11g24780, LOC_Os01g52240, LOC_Os07g36170, LOC_Os03g04110, LOC_Os06g08670, LOC_Os03g09230, LOC_Os03g58630, LOC_Os09g39440, LOC_Os01g55720, LOC_Os04g46390, LOC_Os01g47680, LOC_Os03g45730, LOC_Os08g31250, LOC_Os04g01490, LOC_Os02g37254, LOC_Os03g52690, LOC_Os02g06090, LOC_Os06g35030, LOC_Os09g08890, LOC_Os03g12180,
LOC_Os01g10400, LOC_Os07g36570, LOC_Os01g46290, LOC_Os02g55090, LOC_Os05g45730, LOC_Os03g49480, LOC_Os03g32470, LOC_Os01g01970, LOC_Os12g04260, LOC_Os07g10256, LOC_Os01g66270, LOC_Os12g05260, LOC_Os09g26340, LOC_Os02g03580, LOC_Os01g59100, LOC_Os11g02424, LOC_Os05g48690, LOC_Os06g50070, LOC_Os03g61710, LOC_Os01g16140, LOC_Os04g43440, LOC_Os12g10730, LOC_Os03g61090, LOC_Os04g01540, LOC_Os07g43770,
LOC_Os06g51060, LOC_Os10g28230, LOC_Os09g19750, LOC_Os03g03334, LOC_Os02g32160, LOC_Os02g51970, LOC_Os09g29980, LOC_Os09g38130, LOC_Os01g74650, LOC_Os04g37480, LOC_Os05g41030, LOC_Os10g38740, LOC_Os03g15050, LOC_Os01g46510, LOC_Os03g51080, LOC_Os08g06100, LOC_Os10g39010, LOC_Os12g43950, LOC_Os07g09580, LOC_Os07g03170, LOC_Os03g49990, LOC_Os04g33880, LOC_Os01g55540, LOC_Os08g03290, LOC_Os02g03010

Plant Ontology: PO:0025259
